Organism: Homo sapiens
Source: ChEA3 tissue library, all tissues
Content: genes co-expressed with the factor in samples of this tissue

Co-expressed genes (300):
INTS6, RP11-536L3.4, RP4-635A23.3, RP1-106C24.1, RP11-1114A5.6, CTD-2525I3.8, RP13-122B23.9, RPL7L1P3, NEK2P4, B4GALNT2, HNRNPA1P36, RP3-509L4.3, TIGD1, RP5-1065J22.4, NOPCHAP1, STX8P1, FRK, CCDC122, ATG12, CFAP69, RP11-578F21.6, FAM228B, GTF2F2P1, INTU, BZW2,
FBXO15, ZNF780A, CLN5, SPATA6L, RP11-4M23.4, NXNL2, PIKFYVE, ERVW-1, ACOT11, SPACA3, CCDC169, RP11-345I18.4, RPAP2, AC008072.1, CYB5R5, ERVV-1, CCDC125, HTN1, RPL5P33, PFN1P11, ZNF37A, ZNF143, FAM241A, RP11-110I1.5, MIPOL1,
ZNF670-ZNF695, ZC3H11D, VWA5A, AP002962.1, TMEM212, ASB3, POTEC, ADAM32, WTIP, TEX9, OLA1P3, DOCK11P1, KYNU, KCNV1, ZNF546, TMEM182, C8orf44-SGK3, KIAA1328, ORC2, SZT2, GPR22, LDHAL6A, XRCC2, MAP4K2, FCRL5,
ZNF514, MSH4, APOL4, MTRFR, MYORG, SRD5A1, CD163L1, SPTLC3, EPPIN, AL023806.1, TOGARAM2, RP5-1063M23.3, TCAF2, PKN2, ASPA, GCNA, FGF13, AKR1B15, ADAMTSL3, CACUL1, RP11-10L12.2, RP11-1017G21.3, ZNF471, TMC2, HELB,
PAPOLG, PCDHA4, IGFL4, ASB4, GSTO2, WDPCP, DYNAP, RP11-455G16.1, TEX35, TPH2, SHISA9, CREBRF, SSX13P, TRAPPC3L, ITPRID1, ASTN2, CYB5R4, RAB21, SULT1B1, MYLK3, AP000350.6, ZBTB8OSP2, AC108059.2, AC105402.2, CCDC30,
ZSCAN30, ATP9B, TTC34, ACOT13, ODF2L, ANKLE1, FSIP2, ATP10B, EEF1DP4, ZPBP2, EFCAB6, C4BPB, INO80C, AC008264.4, LDHAL6CP, ZNF233, HTRA4, RP11-749H20.3, DDHD1, ATXN3, REXO1L1P, NPAP1, TARS3, RP11-573M3.3, LINC02898,
CAPS2, LINC00680, ALPK1, GLIPR1L2, NEDD4, ARIH1, RP11-16E23.4, MCF2L2, HLA-DQA1, SFT2D2, KIAA2012, ACADL, PGBD2, RP11-606P2.1, AL513412.1, BLOC1S6, STK33, ZNF621, RP11-428P16.3, RP1L1, ABCA9, ZNF37BP, ROCK1P1, ATP5F1AP10, RP4-665N4.4,
LHFPL5, RP11-536C10.3, TTC7B, ANKRD36BP2, MLLT10P2, C22orf42, RP11-153M7.3, GNRHR2, TMEM45A, MORC4, CYSLTR1, RP11-211A18.2, DNAJC10, ARHGAP28, ZNF470, TCTN1, BPIFB9P, CTD-3030D20.1, OTUD7B, CCDC144A, REL, TIAM2, ARL17A, ZNF433, SCART1,
RASEF, ALG11, ZNF7, ANKEF1, FOXD4L5, RPP14, RP11-646I6.3, CMSS1, PCSK5, EFCAB12, HLA-L, MRPS5, GOLGA2P5, EFCAB3, TMEM106B, SLFN12L, CYP46A1, PDE6A, SYNRG, KCNE4, AC069063.2, WDR75, RP11-10O17.1, FCGR2B, ZNF280D,
EFHC1, FTO, BMS1P17, EXD3, DPY19L2P2, WHAMMP3, LECT2, XAF1, OPHN1, RP11-484L7.2, RP11-124L9.2, GPR137C, NOX5, HSD17B2, CFAP54, ZNF519, RP11-453N18.1, ZNRF2, RP11-526A4.1, CTD-2311M21.2, CFLAR, ZNF445, FAM111B, IQCF3, HNRNPA1P54,
GALR1, HMSD, SAXO6, DMAC2L, RPL7L1P10, ADGRG2, HTN3, ADGRD2, GOLGA6L9, FAM47E, ZNF772, EYS, DNM1P51, RP1-76C18.1, SBF2, RP11-793H13.10, XPNPEP3, NPB, DRC8, ADAMTS16, CTD-2554C21.2, PLA2G4D, FOXL2NB, RP11-568K15.1, GOLGA3,
SLC22A25, PATE4, UNC80, RIF1, SHC4, ZNF26, AP4S1, PEBP1P2, CECR7, THAP5P1, RP11-203L2.3, RP11-307A17.2, PPIAL4G, CNEP1R1, TXLNG, RPS6KA5, ZDHHC15, MPV17L, RP11-47I22.4, KIR3DX1, ABCA6, CATSPERG, DIS3, C6orf62, C12orf60

Transcription factor: NFX1 (nuclear transcription factor, X-box binding 1)
